Organism: Homo sapiens
Source: Harmonizome dataset Pathway Commons Protein-Protein Interactions
Set type: interacting protein
Association: protein-protein associations from low-throughput or high-throughput protein-protein interaction data
Measurement: association by data aggregation

Genes (15):
- CSNK2A1 (casein kinase 2 alpha 1)
- CSNK2A2 (casein kinase 2 alpha 2)
- CSNK2B (casein kinase 2 beta)
- CTNND1 (catenin delta 1)
- CTNND2 (catenin delta 2)
- EGFR (epidermal growth factor receptor)
- ERBB2 (erb-b2 receptor tyrosine kinase 2)
- ERBB3 (erb-b2 receptor tyrosine kinase 3)
- ERBB4 (erb-b2 receptor tyrosine kinase 4)
- FER (FER tyrosine kinase)
- FYN (FYN proto-oncogene, Src family tyrosine kinase)
- PSAP (prosaposin)
- PTPN1 (protein tyrosine phosphatase non-receptor type 1)
- RYK (receptor like tyrosine kinase)
- SRC (SRC proto-oncogene, non-receptor tyrosine kinase)

Set: CELSR1
cadherin, EGF LAG seven-pass G-type receptor 1. The protein encoded by this gene is a member of the flamingo subfamily, part of the cadherin superfamily. The flamingo subfamily consists of nonclassic-type cadherins; a subpopulation that does not interact with catenins. The flamingo cadherins are located at the plasma membrane and have nine cadherin domains, seven epidermal growth factor-like repeats and two laminin A G-type repeats in their ectodomain. They also have seven transmembrane domains, a characteristic unique to this subfamily. It is postulated that these proteins are receptors involved in contact-mediated communication, with cadherin domains acting as homophilic binding regions and the EGF-like domains involved in cell adhesion and receptor-ligand interactions. This particular member is a developmentally regulated, neural-specific gene which plays an unspecified role in early embryogenesis. [provided by RefSeq, Jul 2008] (NCBI Entrez Gene Database, 9620)
Link: http://www.ncbi.nlm.nih.gov/gene/9620
